GO term: positive regulation of vascular associated smooth muscle cell differentiation
Species: Sus scrofa
Database: Gene Ontology annotations
Description: Any process that activates or increases the frequency, rate or extent of vascular smooth muscle cell differentiation.
Identifier: GO:1905065
Synonyms: positive regulation of vascular smooth muscle cell differentiation; positive regulation of VSMC differentiation; up regulation of vascular associated smooth muscle cell differentiation; up regulation of vascular smooth muscle cell differentiation; up regulation of VSMC differentiation; up-regulation of vascular associated smooth muscle cell differentiation
Parent terms: is a positive regulation of smooth muscle cell differentiation; is a regulation of vascular associated smooth muscle cell differentiation
Regulates: positively regulates vascular associated smooth muscle cell differentiation
Child terms with annotated genes: positive regulation of aortic smooth muscle cell differentiation (2); positive regulation of cardiac vascular smooth muscle cell differentiation (1)
Aspect: biological process
Evidence codes: IEA electronic annotation

Genes annotated directly (2):
- ENG (endoglin): involved in, IEA
- SOD2 (superoxide dismutase 2): involved in, IEA

Further genes annotated to more specific terms (3):
EFEMP2, GPER1, CTH
